# PMC2174913 F2

Organism: Homo sapiens
Source: Enrichr library PFOCR Pathways 2023
Set type: genes read from a pathway figure of a published paper
Resource: https://pfocr.wikipathways.org/

Genes (9):
ATM ATR ATRIP BRCA1 CDC25C CDK1 CDK2 FANCD2 RAD17

Study: PMC2174913
